cortical dynamic polarity patch
Aspergillus nidulans FGSC A4, Gene Ontology annotations

A region of the cell cortex that contains a higher concentration of growth polarity factors than the surrounding cortex and that changes position over time. An example is found in fission yeast cells during early mating, in which the GTPase Cdc42 dynamically to discrete zones within the cortex prior to shmoo formation.

Identifier: GO:0090726
Synonyms: dynamic polarity patch at the cell cortex
Parent terms: is a cellular anatomical structure; part of cell cortex
Aspect: cellular component
Evidence codes: IEA electronic annotation

Genes annotated directly (2):
- ANIA_03090 (guanine nucleotide-binding protein subunit alpha ganA): is active in, IEA
- ANIA_07030 (phosphatidylinositol-3-phosphate-binding protein BEM1): is active in, IEA
